MED30
Homo sapiens, Harmonizome dataset NURSA Protein-Protein Interactions

mediator complex subunit 30. The multiprotein TRAP/Mediator complex facilitates gene expression through a wide variety of transcriptional activators. MED30 is a component of this complex that appears to be metazoan specific (Baek et al., 2002 [PubMed 11909976]).[supplied by OMIM, Nov 2010] (NCBI Entrez Gene Database, 90390)

Link: http://www.ncbi.nlm.nih.gov/gene/90390
Set type: interacting protein
Association: protein-protein associations by co-occurrence of proteins in complexes recovered using IP-MS
Measurement: protein complex by immuno-precipitation followed by mass spectrometry

Genes (7):
- MED4 (mediator complex subunit 4)
- MED17 (mediator complex subunit 17)
- MED1 (mediator complex subunit 1)
- MED14 (mediator complex subunit 14)
- MED8 (mediator complex subunit 8)
- MED12 (mediator complex subunit 12)
- MED24 (mediator complex subunit 24)
